# gluconate transmembrane transport

Organism: Sus scrofa
Source: Gene Ontology annotations
Aspect: biological process
Evidence codes: IEA electronic annotation

The process in which gluconate is transported across a membrane. Gluconate is the aldonic acid derived from glucose.

Genes annotated directly (1):
- SLC26A7 (solute carrier family 26 member 7): involved in, IEA

Identifier: GO:0035429
Synonyms: gluconate membrane transport
Parent terms: is a carbohydrate transmembrane transport; is a aldonate transmembrane transport
